Disease: non-syndromic X-linked intellectual disability 93
Species: Xenopus laevis
Database: Alliance of Genome Resources disease annotations
Description: A non-syndromic X-linked intellectual disability characterized by mild to moderate intellectual disability and macrocephaly that has material basis in hemizygous mutation in the BRWD3 gene on chromosome Xq21.1.
Identifier: DOID:0112045
Synonyms: BRWD3-related condition; BRWD3-related disorder; INTELLECTUAL DISABILITY, X-LINKED 93; MRX93; XLID93; X-linked intellectual developmental disorder 93
Parent terms: is a non-syndromic X-linked intellectual disability; is a X-linked recessive disease; is a Macrocephaly
Evidence codes: IEA electronic annotation

Associated genes (1):
- brwd3.L (bromodomain and WD repeat domain containing 3 L homeolog): implicated via orthology, IEA based on BRWD3 (Hsa)
